GO term: U2 snRNA 3'-end processing
Species: Mus musculus
Database: Gene Ontology annotations
Description: Any process involved in forming the mature 3' end of a U2 snRNA molecule.
Identifier: GO:0034474
Synonyms: U2 snRNA 3' end processing
Parent terms: is a snRNA 3'-end processing
Aspect: biological process
Evidence codes: IEA electronic annotation; IMP mutant phenotype

Genes annotated directly (1):
- Ints1 (integrator complex subunit 1): acts upstream of or within, IMP PMID:17544522 | involved in, IEA
